microRNA set: blood circulation
Species: Mus musculus
Database: miEAA, miRPathDB GO Biological process mature

microRNAs (2):
mmu-miR-142a-5p mmu-miR-2861
